GO term: positive regulation of dendritic spine morphogenesis
Species: Macaca mulatta
Database: Gene Ontology annotations
Description: Any process that increases the rate, frequency, or extent of dendritic spine morphogenesis, the process in which the anatomical structures of a dendritic spine are generated and organized. A dendritic spine is a protrusion from a dendrite and a specialized subcellular compartment involved in synaptic transmission.
Identifier: GO:0061003
Parent terms: is a positive regulation of neuron projection development; is a positive regulation of dendrite morphogenesis; is a positive regulation of dendritic spine development; is a regulation of dendritic spine morphogenesis
Regulates: positively regulates dendritic spine morphogenesis
Aspect: biological process
Evidence codes: IBA biological aspect of ancestor; IEA electronic annotation; ISS sequence or structural similarity

Genes annotated directly (2):
- DBN1 (drebrin 1): involved in, IBA
- CUX2 (cut like homeobox 2): involved in, IEA; ISS (occurs in cortical layer II; occurs in cortical layer III)

Genes annotated directly: involved in, IEA (5):
CAPRIN1, CAPRIN2, GPRASP3, PAFAH1B1, RELN
